regulation of pseudohyphal growth
Candida albicans SC5314, Gene Ontology annotations

Any process that modulates the frequency, rate or extent of pseudohyphal growth.

Identifier: GO:2000220
Parent terms: is a regulation of cell growth; is a regulation of growth of unicellular organism as a thread of attached cells
Regulates: regulates pseudohyphal growth
Child terms with annotated genes: negative regulation of pseudohyphal growth (5); positive regulation of pseudohyphal growth (15)
Aspect: biological process
Evidence codes: IGI genetic interaction; IMP mutant phenotype

Genes annotated directly (15):
- ASH1 (DNA-binding transcription repressor): acts upstream of or within, IGI PMID:12581351
- CDC5 (polo kinase): acts upstream of or within, IGI PMID:12581351
- CPH1 (homeodomain family transcription factor): acts upstream of or within, IGI PMID:12581351
- CPH2 (Cph2p): acts upstream of or within, IGI PMID:12581351
- EFG1 (KilA-N domain-containing central transcriptional regulator EFG1): acts upstream of or within, IGI PMID:12581351
- GLE1 (nucleoporin): acts upstream of or within, IGI PMID:12581351
- HMO1 (Hmo1p): acts upstream of or within, IGI PMID:12581351
- HST7 (mitogen-activated protein kinase kinase): acts upstream of or within, IGI PMID:12581351
- MAC1 (Mac1p): acts upstream of or within, IGI PMID:12581351
- MCM1 (transcription factor): acts upstream of or within, IGI PMID:12581351; IMP PMID:12581351
- SNF5 (Snf5p): acts upstream of or within, IGI PMID:12581351
- STP1 (Stp1p): acts upstream of or within, IGI PMID:12581351
- SWI1 (Swi1p): acts upstream of or within, IGI PMID:12581351
- TEC1 (transcription factor TEC1): acts upstream of or within, IGI PMID:12581351
- WOR1 (transcription factor WOR1): acts upstream of or within, IGI PMID:12581351

Further genes annotated to more specific terms (5):
FKH2, HAT1, HSL1, HAT2, RAP1
